P00025 Hedgehog signaling pathway
Homo sapiens, miEAA, miRWalk Pathways mature

microRNAs (51):
- hsa-miR-769-5p
- hsa-miR-1301-3p
- hsa-miR-155-5p
- hsa-miR-100-5p
- hsa-miR-378a-3p
- hsa-miR-125b-5p
- hsa-miR-124-3p
- hsa-miR-590-3p
- hsa-miR-935
- hsa-miR-92a-3p
- hsa-miR-193b-3p
- hsa-miR-331-3p
- hsa-miR-93-3p
- hsa-miR-148b-3p
- hsa-miR-450a-5p
- hsa-miR-21-5p
- hsa-miR-16-5p
- hsa-miR-324-5p
- hsa-miR-324-3p
- hsa-miR-93-5p
- hsa-miR-425-5p
- hsa-miR-197-3p
- hsa-miR-10a-5p
- hsa-miR-103a-3p
- hsa-let-7e-5p
- hsa-miR-652-3p
- hsa-miR-196a-5p
- hsa-miR-769-3p
- hsa-miR-212-3p
- hsa-miR-30c-5p
- hsa-miR-335-5p
- hsa-miR-186-5p
- hsa-miR-484
- hsa-miR-204-5p
- hsa-let-7b-5p
- hsa-miR-877-5p
- hsa-miR-149-5p
- hsa-miR-215-5p
- hsa-miR-320a-3p
- hsa-miR-25-3p
- hsa-miR-1260b
- hsa-miR-15a-5p
- hsa-miR-1296-5p
- hsa-miR-378a-5p
- hsa-miR-183-5p
- hsa-miR-338-3p
- hsa-miR-326
- hsa-miR-192-5p
- hsa-miR-96-5p
- hsa-miR-26a-5p
- hsa-miR-877-3p
